Relations of Homo sapiens ZKSCAN8 in curated interaction databases, through Pathway Commons

ZKSCAN8 interacts with ABT1 (BioGRID) [PMID 33961781]; ADNP (BioGRID) [PMID 33961781]; ANOS1 (BioGRID) [PMID 33961781]; APEX1 (BioGRID) [PMID 28986522]; APOBEC3C (BioGRID) [PMID 33961781]; APP (BioGRID) [PMID 21244100]; CBX6 (BioGRID) [PMID 33961781]; CENPB (BioGRID) [PMID 33961781]; CHD3 (BioGRID) [PMID 28977666, 33961781]; CHD4 (BioGRID) [PMID 28977666, 33961781]; CIC (BioGRID) [PMID 29844126]; CUL3 (BioGRID) [PMID 35563538]; CUL7 (BioGRID) [PMID 33961781]; CUL9 (BioGRID) [PMID 33961781]; DDX21 (BioGRID) [PMID 33961781]; DGKZ (BioGRID) [PMID 33961781]; DHX57 (BioGRID) [PMID 33961781]; DMWD (IntAct) [PMID 32814053]; ECT2 (BioGRID) [PMID 33961781]; ELAVL4 (IntAct) [PMID 32814053]; FARS2 (BioGRID) [PMID 33961781]; FBXO11 (BioGRID) [PMID 33961781]; FBXO7 (BioGRID) [PMID 27503909]; FBXW8 (BioGRID) [PMID 33961781]; FGF13 (BioGRID) [PMID 33961781].
ZKSCAN8 interacts with FGFBP1 (BioGRID) [PMID 33961781]; GLI4 (BioGRID) [PMID 33961781]; GRN (IntAct) [PMID 32814053]; H3C1 (IntAct/BioGRID) [PMID 29568061, 36089195]; H3C10 (IntAct/BioGRID) [PMID 29568061, 36089195]; H3C11 (IntAct/BioGRID) [PMID 29568061, 36089195]; H3C12 (IntAct/BioGRID) [PMID 29568061, 36089195]; H3C2 (IntAct/BioGRID) [PMID 29568061, 36089195]; H3C3 (IntAct/BioGRID) [PMID 29568061, 36089195]; H3C4 (IntAct/BioGRID) [PMID 29568061, 36089195]; H3C6 (IntAct/BioGRID) [PMID 29568061, 36089195]; H3C7 (IntAct/BioGRID) [PMID 29568061, 36089195]; H3C8 (IntAct/BioGRID) [PMID 29568061, 36089195]; H4C1 (BioGRID) [PMID 30804502]; H4C11 (BioGRID) [PMID 30804502]; H4C12 (BioGRID) [PMID 30804502]; H4C13 (BioGRID) [PMID 30804502]; H4C14 (BioGRID) [PMID 30804502]; H4C15 (BioGRID) [PMID 30804502]; H4C16 (BioGRID) [PMID 30804502]; H4C2 (BioGRID) [PMID 30804502]; H4C3 (BioGRID) [PMID 30804502]; H4C4 (BioGRID) [PMID 30804502]; H4C5 (BioGRID) [PMID 30804502]; H4C6 (BioGRID) [PMID 30804502].
ZKSCAN8 interacts with H4C8 (BioGRID) [PMID 30804502]; H4C9 (BioGRID) [PMID 30804502]; HLA-A (IntAct) [PMID 32814053]; HNF4A (BIND) [PMID 14988562]; HNRNPLL (BioGRID) [PMID 33961781]; HTT (IntAct) [PMID 32814053]; KAT5 (IntAct) [PMID 32814053]; KDF1 (BioGRID) [PMID 32239614]; KIF11 (IntAct/BioGRID) [PMID 26496610]; KIF1B (IntAct) [PMID 32814053]; LMNA (IntAct) [PMID 32814053]; LMO3 (IntAct) [PMID 32814053]; LNX1 (BioGRID) [PMID 29121065]; LRP6 (BioGRID) [PMID 33961781]; MAGEB2 (BioGRID) [PMID 33961781]; MAGOH (IntAct/BioGRID) [PMID 32296183]; MAX (BIND) [PMID 12808131]; MRPS11 (BioGRID) [PMID 33961781]; MRPS15 (BioGRID) [PMID 33961781]; MRPS18C (BioGRID) [PMID 33961781]; MRPS24 (BioGRID) [PMID 33961781]; MRPS35 (BioGRID) [PMID 33961781]; MRPS5 (BioGRID) [PMID 33961781]; MRPS7 (BioGRID) [PMID 33961781]; MRPS9 (BioGRID) [PMID 33961781].
ZKSCAN8 interacts with MYC (BIND) [PMID 12808131]; MYCN (BioGRID) [PMID 35013218]; NEFL (IntAct) [PMID 32814053]; NF2 (IntAct) [PMID 32814053]; NOA1 (BioGRID) [PMID 33961781]; NOTCH2 (BioGRID) [PMID 33961781]; OASL (BioGRID) [PMID 33961781]; OGT (BioGRID) [PMID 32994395]; PARN (BioGRID) [PMID 33961781]; PGBD1 (IntAct/BioGRID) [PMID 28514442, 33961781]; PIP5K1A (BioGRID) [PMID 33961781]; PPIA (IntAct) [PMID 32814053]; PRKN (BioGRID) [PMID 35509820]; PRKRA (BioGRID) [PMID 33961781]; PRNP (IntAct/BioGRID) [PMID 18482256]; PRPS1 (IntAct) [PMID 32814053]; RBMS2 (BioGRID) [PMID 33961781]; RGS3 (IntAct/BioGRID) [PMID 28514442, 33961781]; RNF11 (IntAct) [PMID 32814053]; RNF4 (BioGRID) [PMID 29180619]; RPL14 (IntAct/BioGRID) [PMID 26186194, 28514442, 33961781]; RPL17 (BioGRID) [PMID 33961781]; RPL19 (BioGRID) [PMID 33961781]; RPL23AP32 (BioGRID) [PMID 33961781]; RPL26L1 (BioGRID) [PMID 33961781].
ZKSCAN8 interacts with RPL3 (BioGRID) [PMID 33961781]; RPL36 (BioGRID) [PMID 33961781]; RPLP0 (BioGRID) [PMID 33961781]; RPS16 (BioGRID) [PMID 33961781]; RPS19 (BioGRID) [PMID 33961781]; RPS2 (BioGRID) [PMID 33961781]; RPS27A (BioGRID) [PMID 33961781]; RPS3 (BioGRID) [PMID 33961781]; RPS3A (BioGRID) [PMID 33961781]; RPS6 (IntAct/BioGRID) [PMID 29568061, 33961781]; RSL1D1 (BioGRID) [PMID 33961781]; SCAND1 (BioGRID) [PMID 33961781]; SCRIB (BioGRID) [PMID 33961781]; SETDB1 (IntAct) [PMID 32814053]; SNRNP70 (BioGRID) [PMID 29802200]; SPRED1 (IntAct) [PMID 32814053]; SRPK1 (IntAct) [PMID 23602568]; SRSF6 (BioGRID) [PMID 33961781]; STK38L (IntAct) [PMID 30108113]; TAF1 (BIND) [PMID 12808131]; TCEA2 (IntAct/BioGRID) [PMID 32296183]; THAP11 (BioGRID) [PMID 33961781]; TIMM50 (IntAct/BioGRID) [PMID 28514442, 33961781]; TRIM28 (BioGRID) [PMID 25421577]; UBE2O (BioGRID) [PMID 34921745].
ZKSCAN8 interacts with WDR46 (BioGRID) [PMID 28514442, 33961781]; WFS1 (IntAct) [PMID 32814053]; YBX2 (BioGRID) [PMID 33961781]; YJU2B (BioGRID) [PMID 33961781]; YTHDF1 (BioGRID) [PMID 33961781]; YWHAG (IntAct) [PMID 32814053]; ZKSCAN1 (BioGRID) [PMID 33961781]; ZKSCAN3 (BioGRID) [PMID 33961781]; ZKSCAN4 (IntAct/BioGRID) [PMID 28514442, 33961781]; ZMYM1 (BioGRID) [PMID 33961781]; ZMYM2 (BioGRID) [PMID 32891193, 33961781]; ZNF121 (BioGRID) [PMID 33961781]; ZNF165 (BioGRID) [PMID 10567577]; ZNF169 (IntAct/BioGRID) [PMID 28514442, 33961781]; ZNF174 (BioGRID) [PMID 10567577, 33961781]; ZNF213 (BioGRID) [PMID 33961781]; ZNF215 (BioGRID) [PMID 33961781]; ZNF232 (IntAct/BioGRID) [PMID 28514442, 33961781]; ZNF24 (BioGRID) [PMID 10567577, 33961781]; ZNF263 (IntAct/BioGRID) [PMID 28514442, 33961781]; ZNF320 (BioGRID) [PMID 33961781]; ZNF324B (IntAct/BioGRID) [PMID 28514442, 33961781]; ZNF346 (BioGRID) [PMID 33961781]; ZNF396 (IntAct/BioGRID) [PMID 26186194, 28514442, 33961781]; ZNF397 (IntAct/BioGRID) [PMID 26186194, 28514442, 33961781].
ZKSCAN8 interacts with ZNF444 (IntAct/BioGRID) [PMID 26186194, 28514442, 32296183, 33961781]; ZNF445 (BioGRID) [PMID 33961781]; ZNF446 (BioGRID) [PMID 33961781]; ZNF467 (BioGRID) [PMID 33961781]; ZNF483 (IntAct/BioGRID) [PMID 28514442, 33961781]; ZNF496 (BioGRID) [PMID 33961781]; ZNF500 (BioGRID) [PMID 33961781]; ZNF587 (IntAct/BioGRID) [PMID 32296183]; ZNF629 (BioGRID) [PMID 33961781]; ZNF668 (BioGRID) [PMID 33961781]; ZNF708 (BioGRID) [PMID 33961781]; ZNF724 (BioGRID) [PMID 33961781]; ZNF91 (BioGRID) [PMID 33961781]; ZNF92 (BioGRID) [PMID 33961781]; ZSCAN18 (BioGRID) [PMID 33961781]; ZSCAN20 (IntAct/BioGRID) [PMID 26186194, 28514442, 33961781]; ZSCAN21 (BioGRID) [PMID 33961781]; ZSCAN23 (BioGRID) [PMID 33961781]; ZSCAN25 (BioGRID) [PMID 33961781]; ZSCAN26 (BioGRID) [PMID 33961781]; ZSCAN32 (IntAct/BioGRID) [PMID 26186194, 28514442, 33961781]; ZSCAN9 (BioGRID) [PMID 33961781].